dexniguldipine
Rattus norvegicus, DrugCentral

Targets (8):
- Cacna1d (calcium voltage-gated channel subunit alpha1 D): pKi 7.22; ion channel
- Cacna1s (calcium voltage-gated channel subunit alpha1 S): pKi 7.22; ion channel
- Adra1d (adrenoceptor alpha 1D): pKi 7.08; gpcr
- Adra1b (adrenoceptor alpha 1B): pKi 6.42; gpcr
- Adora1 (adenosine A1 receptor): pKi 4.38; gpcr
- Adra1a (adrenoceptor alpha 1A): pKi 8.2; gpcr
- Drd2 (dopamine receptor D2): pKi 6.53; gpcr
- Cacna1c (calcium voltage-gated channel subunit alpha1 C): pKi 7.22; ion channel
